Organism: Homo sapiens
Source: ChEA3, GTEx co-expression library
Content: the 300 genes whose expression follows the factor's most closely across GTEx samples

Co-expressed genes (300):
KLHDC8A FOXL2 FOXL2NB WFIKKN2 CPZ PWWP3B SIGLEC11 AFAP1-AS1 PROK1 SIGLEC16 CLSTN2 LHX9 CRYGD UBXN8 RBP1 GREB1 LINC01391 NRK WIPF3 LEMD1-AS1 RASL11B MCC LINC02126 WT1-AS VLDLR-AS1
TMEM221 IGFBP5 HS3ST1 SIMC1 TENM4 ADRB3 GSTM5 PABIR3 EML5 PEG3 ECEL1 MEX3A ACSM3 VLDLR RPL3 LRRC17 IGSF10 HS6ST2 NXPH2 LINC01262 OBSL1 SYTL4 ST13 IGDCC4 NECAB3
DIO3OS SNCAIP KLF3-AS1 ALMS1P1 RPS8 KCNMB2 FSHR NLGN4X WASIR1 DUBR ELK1 PHF6 ADAMTS16 FBXO21 ASIP MTRNR2L4 MMP21 ZIM2-AS1 LRP3 METAP1D LINC01659 EPCIP DENND5B ZIM2 SNAP47
MDK ROBO3 BTNL2 RPL13A ZMYM3 CHST7 FAM161B GLI2 DET1 BST2 TRO TTC8 INHA SNHG32 TSHZ3 CDK15 TSHZ1 SULT1C4 LINC00473 TYRO3 TVP23A BAMBI AMHR2 CDH4 ANGPTL5
ZNF556 DRC9 CXXC1P1 SLC25A17 EEF2 MIMT1 CDH23 TARID MSH6 LPAR4 CCDC39 NUDT10 TCEAL1 FAM153B CACNB3 SUSD4 MEG3 CASC15 SGCZ ZDBF2 CCDC194 GATA4 POLDIP3 GALNT10 ZNF66
NAXD CDH11 MSI2 KPNA5 TRABD2A LINC00908 DPF3 SOX4 SMARCA2 HTR1E DANCR FOXRED2 MOB3B WASIR2 TMEM198 CDAN1 MIR503HG WT1 LINC02102 LINC02249 TMEM98 LINC02021 MEF2C-AS1 ZNF626 PKNOX2
ZFTA PRMT9 SLC7A2 MORF4L2 NDP GPRASP2 HNRNPA1 PCDHB5 CAMK1G FFAR1 PDGFRA BEND5 SLC41A3 SLF2 SHROOM2 RPL13 LINC01359 ARMCX4 RPL10 NR2F2-AS1 SSBP3 PWRN3 CRIPTO3 SULF2 ELP2
BICD1 CRIPTO BNC2 RPL5 CASP9 DAPK1 PDE7B HCG23 TCEAL9 SLC8B1 SNORA11 PPT2 AJAP1 ZNF517 SMYD5 ING2 ZBTB12 RASGRF2 TCEAL4 ZFPM2 NINL NYNRIN CECR7 GNG4 STT3B
CFAP418 BNC2-AS1 MAMLD1 GSTM2 SMC5 PRPH2 ZNF285 CACTIN NMNAT3 POMGNT2 C7 RPS3 COPG2 ASXL3 DM1-AS MTA3 KCNQ1OT1 CD22 NXF4 GNB5 ZNF471 SCML2 ATRNL1 PPP4R4 SCML1
SNHG6 ZBED8L FAM161A TIGD1 RASGRF2-AS1 PRDM2 URAHP LINC02018 RPL38 BEX3 UBE2Q2P1 PKDCC MARCKSL1 CBX1 ZNF594 GATA6 SP4 MAOB CCNB1IP1 SLC4A3 GSTM4 PCDHGB6 ZNF771 ZFP28 TRIB2
LINC02691 UQCC6 ZNF843 ADAMTS1 ZNF181 LINC02308 FXYD6 ABRAXAS1 DSCAML1 PTK7 NBAT1 FGFR1OP2 ZNF853 KLHDC1 SLC27A1 ZNF660 H3-7 HSDL1 GPRASP1 LINC01656 TMEM8B RESF1 IMPDH2 FZD3 PYGO1
TRMT44 HSD17B14 SMDT1 ZNF32-AS2 ZNF286A DPY19L2P3 NCOA1 RPAIN PITPNM2 DCAF16 TMEM18 BPESC1 CEBPZOS CAMLG NLGN2 ACVR2B-AS1 COQ7 ABCB6 CACNB1 LINC00882 LINC01562 RPRD2 OSER1-DT ADCY2 DEPDC5

Transcription factor: ARX (aristaless related homeobox)
